Organism: Homo sapiens
Source: Harmonizome dataset GeneRIF Biological Term Annotations
Set type: biological term
Association: gene-biological term associations from literature-supported statements describing functions of genes
Measurement: association by literature curation

Genes (31):
- TNF (tumor necrosis factor)
- F2RL1 (F2R like trypsin receptor 1)
- MTOR (mechanistic target of rapamycin kinase)
- ATG16L1 (autophagy related 16 like 1)
- TNFRSF1A (TNF receptor superfamily member 1A)
- IFNG (interferon gamma)
- CSF2 (colony stimulating factor 2)
- CCL2 (C-C motif chemokine ligand 2)
- SRC (SRC proto-oncogene, non-receptor tyrosine kinase)
- GPER1 (G protein-coupled estrogen receptor 1)
- SPP1 (secreted phosphoprotein 1)
- CXCL10 (C-X-C motif chemokine ligand 10)
- FCGR3B (Fc gamma receptor IIIb)
- TP63 (tumor protein p63)
- CXCR3 (C-X-C motif chemokine receptor 3)
- MIF (macrophage migration inhibitory factor)
- NFE2L2 (NFE2 like bZIP transcription factor 2)
- IRGM (immunity related GTPase M)
- TLR9 (toll like receptor 9)
- GLB1 (galactosidase beta 1)
- CCND1 (cyclin D1)
- MMP9 (matrix metallopeptidase 9)
- PRTN3 (proteinase 3)
- IL10 (interleukin 10)
- RAG1 (recombination activating 1)
- TLR4 (toll like receptor 4)
- PROX1 (prospero homeobox 1)
- NT5E (5'-nucleotidase ecto)
- SNRPE (small nuclear ribonucleoprotein polypeptide E)
- CCL5 (C-C motif chemokine ligand 5)
- SH3BP2 (SH3 domain binding protein 2)

Gene set: granuloma
